Organism: Homo sapiens
Source: DisGeNET, all sources
Class: Disease or Syndrome

Score 0.3 or more (6):
- ELN (elastin)
- FBLN5 (fibulin 5)
- PYCR1 (pyrroline-5-carboxylate reductase 1)
- EFEMP2 (EGF-like fibulin extracellular matrix protein 2)
- LTBP4 (latent transforming growth factor beta binding protein 4)
- ATP7A (ATPase copper transporting alpha)

Score 0.1 to 0.3 (32):
- ATP6V0A2 (ATPase H+ transporting V0 subunit a2)
- SLURP1 (secreted LY6/PLAUR domain containing 1)
- ALDH18A1 (aldehyde dehydrogenase 18 family member A1)
- GSN (gelsolin)
- ATP6AP1 (ATPase H+ transporting accessory protein 1)
- PTDSS1 (phosphatidylserine synthase 1)
- GORAB (golgin, RAB6 interacting)
- B3GALT6 (beta-1,3-galactosyltransferase 6)
- ABCC6 (ATP binding cassette subfamily C member 6)
- COL5A1 (collagen type V alpha 1 chain)
- MEGF8 (multiple EGF like domains 8)
- EZH2 (enhancer of zeste 2 polycomb repressive complex 2 subunit)
- FBN1 (fibrillin 1)
- GGCX (gamma-glutamyl carboxylase)
- RPS6KA3 (ribosomal protein S6 kinase A3)
- NAA10 (N-alpha-acetyltransferase 10, NatA catalytic subunit)
- SLC7A7 (solute carrier family 7 member 7)
- OSMR (oncostatin M receptor)
- CHST3 (carbohydrate sulfotransferase 3)
- CD96 (CD96 molecule)
- MAN1B1 (mannosidase alpha class 1B member 1)
- B4GALT7 (beta-1,4-galactosyltransferase 7)
- B3GAT3 (beta-1,3-glucuronyltransferase 3)
- MLXIPL (MLX interacting protein like)
- NBAS (NBAS subunit of NRZ tethering complex)
- WDR35 (WD repeat domain 35)
- WDR19 (WD repeat domain 19)
- BCL11B (BCL11 transcription factor B)
- SRD5A3 (steroid 5 alpha-reductase 3)
- SLC2A10 (solute carrier family 2 member 10)
- IFT43 (intraflagellar transport 43)
- FAM120AOS (family with sequence similarity 120 member A opposite strand)

Score below 0.1, mostly text-mined (32):
- LOX (lysyl oxidase)
- MMP2 (matrix metallopeptidase 2)
- MMP9 (matrix metallopeptidase 9)
- LOXL1 (lysyl oxidase like 1)
- SERPINA1 (serpin family A member 1)
- AMD1 (adenosylmethionine decarboxylase 1)
- AMD1P2 (adenosylmethionine decarboxylase 1 pseudogene 2)
- ATP6V1E1 (ATPase H+ transporting V1 subunit E1)
- CAT (catalase)
- COX8A (cytochrome c oxidase subunit 8A)
- DCN (decorin)
- ECHS1 (enoyl-CoA hydratase, short chain 1)
- EGF (epidermal growth factor)
- EPHA3 (EPH receptor A3)
- FOS (Fos proto-oncogene, AP-1 transcription factor subunit)
- HRAS (HRas proto-oncogene, GTPase)
- ANOS1 (anosmin 1)
- MMP1 (matrix metallopeptidase 1)
- MMP3 (matrix metallopeptidase 3)
- MMP12 (matrix metallopeptidase 12)
- MMP14 (matrix metallopeptidase 14)
- PLCG2 (phospholipase C gamma 2)
- PMM2 (phosphomannomutase 2)
- SELPLG (selectin P ligand)
- KMT2D (lysine methyltransferase 2D)
- MKKS (MKKS centrosomal shuttling protein)
- RBM19 (RNA binding motif protein 19)
- POSTN (periostin)
- MMRN1 (multimerin 1)
- ATP6V0A4 (ATPase H+ transporting V0 subunit a4)
- MBD5 (methyl-CpG binding domain protein 5)
- ATP6V0D2 (ATPase H+ transporting V0 subunit d2)

Disease: Cutis Laxa
UMLS: C0010495
